Organism: Caenorhabditis elegans
Source: Alliance of Genome Resources disease annotations
Evidence codes: IEA electronic annotation

Associated genes (1):
- let-805 (Fibronectin type-III domain-containing protein;SHOCT domain-containing protein): implicated via orthology, IEA based on FN1 (Hsa)

Disease: spondylometaphyseal dysplasia corner fracture type
A spondylometaphyseal dysplasia characterized by flake-like, triangular, or curvilinear ossification centers at the edges of irregular metaphyses that simulate fractures that has material basis in heterozygous mutation in FN1 on chromosome 2q35.
Identifier: DOID:0112297
Synonyms: SMDCF; spondylometaphyseal dysplasia, Sutcliffe type
Parent terms: is a autosomal dominant disease; is a spondylometaphyseal dysplasia; is a Tibial Fractures; is a Growth Disorders
